MAF (MAF bZIP transcription factor) (part 3 of 5)
Homo sapiens, GTRD 20.06

Method: at least one ChIP-seq meta-cluster of the factor in the promoter, -1000 to +100 bp from the transcription start site

Bound genes, continued:
EFNB1 ENSG00000272081 SNORD42B MAK PLEKHG2 DVL2 RN7SL135P PBLD RACGAP1 ATP8B1-AS1 TMEM42 THY1 MIR3190 VPS45 NFATC4 TMEM237 AC087289.2 FKBP8 ANKFY1 ZNF891 OSGEP MIR8073 PCMTD1 RPL5 ZNF525
TIAM1-AS1 LOC101927702 RPL19 SNRNP27 ZFPM1 TUBB4A HEATR5A ZFY ELK3 NOSIP GJA1 SLC25A25 IDH1-AS1 ANKRD26 AL358472.4 CYLD AC145207.2 NT5C2 BPNT2 QKI EPC1 MBTPS2 SH2B3 ETNK2 HILPDA
LINC01134 MYO9B GSKIP POLR1E CC2D1B PUS7L PARP1 LONRF2P1 GLCE UBXN2A SNRPD2 C4orf36 SYNE2 REX1BD AC119396.1 ACP5 TSPAN9 SLCO4C1 MT-TR PSMA3 ENSG00000270761 PRMT7 SLC61A1 ITPA WDR46
CCL3-AS1 RECK ENSG00000275693 NPC2 SLC27A4 TXNDC12 GOLGA8B BLTP1 GPR34 IL10 ZNF425 ZDHHC3 EMG1 NOTCH1 SEPTIN7P9 MTBP TEX22 EARS2 MRPS12 HDGFL3 ATP5PD SELL SHPRH NCR3LG1 ENSG00000229931
ENSG00000273179 BTBD7 COMMD9 HSD17B11 MT-CO2 FHOD1 ENSG00000277782 ENSG00000271119 H4C2 RAP1GAP2 FTSJ3 SMOX RMND1 CDKN2AIP ENSG00000230385 TRAJ31 TRAJ44 ACER2 MAD2L1 GPR176-DT STK36 ENSG00000262728 CHAF1B PLEKHG3 DAP3
SACM1L DLEU1-AS1 HDAC3 ZNF692-DT WDR43 FAM219B ENSG00000235151 AC015813.1 GHITM DMXL1 ENSG00000250264 ITPKB-IT1 TM9SF2 EMCN EEF1A1 ZBTB26 NDUFS7 CDC42SE2 VHL REC8 PDCD6IPP2 UBP1 TACO1 VWDE ENSG00000230138
APOE GGA3 ENSG00000224988 SH3GLB2 KMT2B FAM149A MSI2 RORC CFB AC009097.4 CISH TAF1B DNASE1L3 APMAP SLC25A5-AS1 H2BC14 ZMAT2 AL023881.1 SCLY KIF23 CIMIP5 PDK1 HDAC8 VPS33B FBXW11
BCORL1 TRIM22 PIGG LOC105372430 XBP1 ACTR3C GCC2-AS1 H3P1 COP1 RNU6-921P MRPL39 ENSG00000254853 FABP5 SNHG19 RNASEH1-DT HDAC10 EIF3F GHET1 RGS20 ZNF107 ENSG00000273015 AC007923.4 AC104662.2 CD3E PCDH1
RPL36AL RASGEF1C LYAR AC233702.5 GOLGA2 FAM124B MIR570 HIKESHI ITGA6 FBXL20 EMP3 KBTBD6-DT ENSG00000234620 STARD6 ZNF749 NARS2 LINC02202 ENSG00000242337 REPS1 ZNF575 CHI3L2 AC106028.4 LPCAT4 RPS25 ENSG00000216775
RASAL2 SPRED3 ST3GAL3 KICS2 AL352984.1 AC114271.1 SFXN5 CSTF2 TAF6L RPS10-NUDT3 SEPTIN11 NOTCH2NLA ADGRG1 GRK5 DHX35 CHCHD3 RNA5SP273 ITPR3 ENSG00000240429 BORCS7 CHAMP1 FRS3 ENSG00000259088 GRHL1 NEK8
ARID4A CNKSR2 BTN2A2 ENSG00000233529 L3MBTL2 HNRNPL AL450313.1 C14orf93 ZNF680 MLH1 AGRN TNFRSF14 AC068389.2 ENSG00000188223 ENSG00000280233 LYRM1 ENSG00000224579 AC011498.2 ANGEL2 ENSG00000260526 SCNN1A ZNF689 IL13 AC007663.3 P2RX5
AP001178.1 ZNF329 C18orf54 DNAJC25 INSIG1-DT SPATC1L BRAF ENSG00000238123 MIR5087 NIPSNAP3B ENSG00000271918 ENSG00000271315 LINC02328 KLHL20 NDUFA12 AKAP6 POLG2 DHDDS PMS2 NUP98 SIRAL2 PIH1D1 AC083843.2 MEGF8 NCOR1
PARP4 SCRIB ETS2 ZNF321P PUF60 PRKACA CREB3L2 AC093503.1 TNC ENSG00000262660 LOC105372165 PNP YTHDF1 CAPN5 GEMIN2 AGL PCNP ANXA13 IGHV4-55 NLE1 CASTOR3P PFAS PSMD12 PACRG MIR6874
EFL1 KLHDC9 DNAJB6P5 AC004839.2 ZNF514 ALS2CL PAK4 FAM131B-AS2 ZNF681 RHEX KLHL5 GLUD1 WDR97 WDR41 PDS5A PSENEN MARS2 MIR4733 AC017083.1 EPC2 AL117379.1 AC011468.3 DOK2 DUSP18 NRP1
PDZD7 SPESP1 UBE2L6 ENSG00000231840 TMEM41A LCOR ZBTB9 RPL36A-HNRNPH2 ENSG00000236790 MRPL42 WDR76 FGF22 ENSG00000269811 ZNF445 ANKRD36BP2 VTN SIRT1 APEX2 UPF1 RABGAP1L PIK3IP1 C4orf33 RPL23AP82 CFDP1 ZNF780B
TCFL5 RN7SL299P TAF9 ATG13 ACTN3 PVR CACUL1 CYB561D1 AC106739.1 C3AR1 RC3H1 TBXAS1 ENSG00000280277 CCNK ZNF823 IGLV1-47 ENSG00000225642 LIN52 AL355312.2 AC114730.1 LYSMD3 NUDT2 XNDC1N TMPO CEMP1
MIXL1 ZNF473 DNAI4 ARPC3 AC147067.1 ANK2 RNU6-1256P TRBJ2-1 PPM1J HARBI1 C11orf58 ANKRD34A PIP5KL1 ARID5A MIR526A1 GCN1 AL139288.1 ENSG00000252211 ZFAND4 SH3YL1 PPP2R5C CFAP69P1 ENSG00000174840 FOXRED2 ARHGEF7
ANXA5 RNF19B EXOSC2 ZSCAN5A-AS1 SET FAM13B RHEB MTFR2 ATP9B CDK5R2 CCRL2 IFT140 ENSG00000246575 AP000786.1 EIF4G1 CCT6A ENSG00000267059 ZNG1E SETD9 SP1 FAAH2 SCAF1 EDEM1 SPEF1 SLC7A6
ENSG00000270607 TMEM144 ZNF565 APBB2 GTPBP8 ZNF626 FBXW8 SLC12A6 PRPF31 JAM3 KRT7 HDAC4-AS1 DLC1 AC090360.1 KIF14 SPATS2L BNIP3P25 FOXN1 ZNF770 ENSG00000280010 H1-1 RPL7P20 GPAT3 SFXN1 U62631.1
TUBGCP4 TNR COPG2 ENSG00000233117 CASP2 FAM76A AL162253.1 TMEM205 ARAP1 INTS14 KRTCAP2 LTV1 RPUSD4 CREB5 GLT8D2 TMEM53 LINC00601 MIR7-3HG MSH6 ENSG00000269749 MIR181A2HG ZNF222 LAPTM4B SERINC3 C12orf43
AFAP1 DNAH8 HMGN3 EIF2B3 RNF169 BCKDHA TAFA2 SPA17 INKA2-AS1 IPO8 CCDC138 TXLNG SMBD1P AC012615.1 DDX6 BCLAF1 WHSC1L2P ZNF492 MAN2B1 SLC6A7 XYLT1 APOBEC3A NAA15 TMEM50B COMMD8
MZT2A ACADM ZGPAT FAM216A ENSG00000260093 TFDP1 TAF2 AC007952.4 ENSG00000275613 PRKAA1 LOC124904634 ENSG00000180385 ENSG00000214145 NOXA1 FBXO21 ARF6 BLVRB ENSG00000272994 CCNL2 CEBPE OPTN LINC01012 MTFMT GDF9 MORN5
ARHGAP19 ENSG00000273062 OXSM MX1 SNAP23 FAM174C TRAPPC10 SVBP PSAP ABRAXAS2 DUS2 CDCA8 TEC CDH2-AS1 NR1H2 LOC645967 SYP RIN1 UCP2 DAPP1 TMCO1 ENSG00000231544 ZNF691 CAMK1D PPP3CB
VAMP8 EXOSC4 ARMC8 SKP1 TWF2-DT ENSG00000255267 C1QL4 TRAPPC1 SKOR1 HCFC1-AS1 IGDCC4 PLXNB1 SOD2 TUBB DTYMK ENSG00000196096 HPF1 IL7R AC090527.3 ZFP36L2 RARA DLAT NDUFV2-AS1 AC068418.2 GUCD1
LOC105370947 BAIAP2-DT ENSG00000264148 LRRC46 ENSG00000148362 LOC124904522 SDHAF1 SHC1 LCT-AS1 PRDM2 ZNF20 D2HGDH SWAP70 LINC00667 CCDC39-AS1 TOMM40 RELA AC242426.3 METTL15 DSCR8 DNAAF10 DOCK10 SMIM19 DNAJC30 ENSG00000261420
HSP90AB1 MYL11 CTH VILL GNAL SERP1 NFE2L2 RPS6KC1 LINC01864 ANKS3 WAS CCDC85B ZFX ENSG00000181135 ZNF692 ASAH2B GABRA4 JPT2 AL365295.1 ACTR10 ZNF780A KHDRBS1 TARBP2 YIPF7 PALS2
DPF1 ENSG00000268163 AC010487.3 PLTP MROH6 ACOT9 ENSG00000229473 OAS2 IL2RG P2RY11 ABCC5-AS1 SLC4A8-AS1 MT-TG GPR107 ZNF709 ZNF341-AS1 CD37 NUDCD3 TRIP11 TEX2 GTF3C2-AS2 ENSG00000255992 PLPPR2 API5 AC025283.2
PFKFB3-AS1 SLC35E2B RNVU1-14 NPY1R PTP4A3 CSAD PSMD14-DT UBE2H SNORD35B RPL34P1 ENSG00000231881 SEC31A SMPD1 NPAS3 G3BP2 KATNA1 RELL1 VRK3 FIGNL1 DNAJC14 P2RY10 LOC124902629 ZNF311 CEP20 GLUD1P3
RPL10 FAAP24 ENSG00000259171 TCAF1 CDK11B TMEM243 ZFAND2A OLFM1 C3orf62 AC092611.2 TFDP2 TMEM263-DT CMTR1 NOCT ENSG00000283515 PEX5L-AS2 GSE1 APP AC025259.1 DSTNP3 EFHC1 SEC61G TMED5 PIP5K1C ENSG00000259943
SUB1 AKAP2 APLP1 MAP3K21 NDUFAF6 STMN3 PNRC2 STYX XYLT2 SNAI3 H2BC27P CENPS-CORT ADAP2 ITPKC PCK2 SCARNA20 ENSG00000249206 KLC1 ICMT MICA POFUT3 PIK3CA RIMS3 CYB561D2 UBE2W
ENSG00000272662 SPMIP4 SLC22A17 SCAI IL5 NRBF2 AC007384.1 ALKBH4 HIST2H2AA4 MCM3AP-AS1 CHCHD1 CARD19 ZNF415 ANKRD17 RAB13 FYCO1 LYRM9 ATG4C RN7SKP107 PLCE1-AS2 B3GNT5 LRP5 EML2-AS1 SNHG26 RWDD3-DT
NRIP3 NPHS1 TMEM129 NUP50-DT ENSG00000279708 TUFT1 ENSG00000225938 PRKRA SUPT20H BRSK1 USO1 AC104389.5 GALE ZNF232 SATB1 TAPBPL ENSG00000268400 TH2LCRR SDHAP1 SLC25A10 ENSG00000267681 TENT5C-DT SGMS1 NEAT1 IK
CD109 AC068831.6 SEC61A2 FOXN2 RNU5B-1 HSF2BP CBX2 CORIN-AS1 ENSG00000246889 POLR2D ENSG00000255508 ENSG00000213630 SLC44A2 HSPA14 TECR CFL1P1 FKRP HNRNPD AC080129.1 RYK SMARCD1 ZCCHC8 UGDH MYBL2 CHD4
ZRANB2 MIR3153 NRN1 GNAQ AASDH GPRIN1 TOGARAM1 AC109460.4 FAM156A SLF1 UBE2C RERG ENSG00000237298 TUFM ZNF670-ZNF695 UBA5 FLAD1 COX20 CSGALNACT2-DT ENSG00000277465 SLC25A37 AAAS ARPC4-TTLL3 GALT MAGI2
ENSG00000214265 RNU4-83P TYR LOC124901405 KIF26B SARS1 ENSG00000261832 RPL39L CARMIL3 ZNF235 FGD4 CTB-30L5.1 TXNIP ENSG00000255872 SIRT3 SF3B6 ZBED3 DCXR ENSG00000215156 ZDHHC4 LUC7L VPS16 CCDC134 HNRNPAB TIMM23B
AP4S1 BCAT2 TVP23C NDP IP6K2 LINC02954 ACVR1B BNIP3 AMBRA1 ENSG00000259269 CLTC CERS6 HDHD2 TTC14 RNF13 AP4E1 VPS37A TIGD5 ENSG00000278972 SAA1 ENSG00000279048 ENSG00000271949 DARS1-AS1 UQCRC1 SNORD114-6
AL590714.1 USP34-DT SPATA20 GPM6A-AS1 PICALM VPS13B AC005332.1 REXO5 NAB1 PDE4C LCNL1 TRPS1 AC027031.2 ZNF594-DT TRAPPC4 CD274 PXN CISD2 AP000350.5 CDK11A IRAK4 ATG4A TSLIG3B SDHB H2BC9
TXNL4A RARS1 SCAND3-AS1 RBM7 ENSG00000236617 TRIO ZNF620 ZNF726 PHRF1 ENSG00000279840 YARS2 COX6B1 AC011491.3 MAGI1-AS1 TMEM120B PIK3R5 AC135166.1 RETREG1 ZNF671 TRAFD1 PLEKHG4 CAMSAP2 E2F1 SLC25A16 GAA
ZNF892 TFRC MIR4537 AC005229.4 AL133467.2 LOC100130357 AP001267.1 ZNF530 CD69 HSPA1B DEF8 DNAAF5 ORAI3 NDUFC2-KCTD14 RBKS AL121906.2 DNAJB14 ZFP28-DT CUL9 MLYCD CCNI MAP2K5 ZNF793 ICAM4 ATP6AP1
SLC38A7 FAM220A PFDN2 ENOSF1 AC112220.2 ENSG00000271784 RASAL1 NCKAP1L NIT1 ZNF451 LRRC34 MYO18A TXNL1 ENSG00000254010 TAF1D SMIM30 GUK1 ENSG00000217825 PRORP ZBTB1 ENSG00000228275 OR2BH1P HBS1L SLC67A1 ENSG00000247735
CANX KCTD1 ENSG00000272663 ENSG00000181227 SLC5A4-AS1 APP-DT DHX58 SNRNP70 CIAO2A ATP5MJ ENSG00000281490 TRBV30 TAF5L ZFP28 DEPDC1B SETD4 UBQLN1 RASSF1-AS1 LCK CCDC7 IER5 SYTL2 ARFRP1 AC127521.1 SNX6
SLAIN2 AC072062.1 ARL4A RPL26L1-AS1 EML6 LRATD2 HIVEP3 CBY2 MMP24OS MAN1A2 SLC16A9 FGGY OAS3 ASB2 IDNK ENSG00000268870 ENSG00000266202 LINC02951 TEX264 ENSG00000272053 DUSP2 MLLT6 ZBTB35 VWA7 ENSG00000224311
AP001107.2 C2orf76 CCM2 ADPGK MAP3K13 UMAD1 DUSP14 YKT6 NUDT15 GGCX RCAN2 OAZ3 ELL3 RPL12 RAP2C-AS1 ZNF419 INSIG2 PEX14 PRSS12 ODR4 KCTD20 ANAPC10 USP9X MIR616 ISCU
ENSG00000251508 PIP4K2A SSR2 AC012150.1 DAPK3 LEPROT ZNF81 TACC1 STIM1 AC008686.1 SVIL-AS1 DIS3L2 SH3BGRL3 SCAND3 CXCR6 ENSG00000213999 ZFAND2A-DT ENSG00000268061 SPSB1 UBAC2-AS1 CD27 ENSG00000182257 INPP4B ENSG00000260219 GPBP1
RANBP6 PRDM4 AP3S1 PPP1R15A ENSG00000224897 ZNF219 DNASE2 WNT1 MKI67 RNU6-564P SOD1 ARL6IP5 TRAIP H2BC5 MIR6089 RUNX2 ULBP2 NCSTN ENSG00000214646 ZNF587B MSTO1 LRRC41 TRAP1 WDFY2 SNORD3D
AMN FRMD4A TXK PPFIA4 HMGCL SKAP1-AS2 TMEM87A CCDC87 TTTY15 MCPH1-DT SECISBP2 AMDHD1 ENSG00000228801 SOX9-AS1 WHR1 RTL6 FAR1 PGS1 ENSG00000238045 SCYL2P1 RPUSD3 FAM78A SDHA ENSG00000269800 DROSHA
KIAA1671 BABAM1 RAP2B RAB40B TTC21B PIGM AC073314.1 PROSER1 ENSG00000182621 TOPBP1 MTRR ENSG00000228917 TBC1D13 SELENOOLP FOSL2 NIPSNAP1 ZNF567 ENSG00000256073 RNA5SP42 C2CD3 ENSG00000258101 COMP ZNF833P ENSG00000223799 ATXN7L1
ENSG00000226659 FAHD2A PDE11A ENSG00000236519 AP002478.2 ENSG00000269755 KCTD18 BAG2 FXYD2 SUPT4H1 CENPI UTP11 PIK3R1 RNY1 PPM1N CPEB2-DT AC074050.2 ENSG00000245694 AP003119.3 SRXN1 NUP50 KDM8 SCAP SAP130 SCAANT1
ENSG00000280186 ATP10D ENSG00000269961 POPDC2 HELLS GBP2 ASTN2 MARCHF10 STAU2 GNG2 CNPPD1 DGAT2L7P CEP85L TBC1D31 H2BC21 SLC39A14 REV1 RADIL SUPT3H ENSG00000255280 SEC23A-AS1 GID8 TMEM33 UBE2D2 SNRPE
SHBG RPL13P5 ENSG00000272896 TAF9B ABHD3 SETD6 ACOX1 CTNNAL1 CCDC61 TMEM253 EPCIP-AS1 DSCC1 GP6 BMI1 PLD2 C3orf38 ITGB1BP1 GNPTG TNRC18 ENSG00000267239 SMARCC1 NDUFB2-AS1 WDR53 ANKRD31 ENSG00000250191
ACAD9 ZNF488 ZNF766 DNPH1 CCND3 MIR3926-2 NEDD4L CDKL2 PPP4C LACTB2 AC015802.5 GARRE1 KBTBD11-AS1 CTNNBL1 MIR4435-2HG ACKR3 MT-ND2 ENDOD1 CDNF AC005330.1 CTNNBIP1 HSD52 ZBTB17 TNFRSF18 MIR106AHG
EEPD1 ADM ENSG00000257199 MT-TS2 IFT57 ENSG00000235084 ADIPOR1 AC128709.3 CSRP2 SIMC1 LRRC8B ENSG00000214189 INTS2 NKAPD1 DNAJB2 ECE2 ABHD5 ENSG00000271220 DUOX2 TMEM191A GOLGA3 PLEKHA7 ENSG00000145391 COLGALT1 MIR5696
PPP2CB EPHA10 ACP6 ENSG00000260537 DAND5 MYO1F DYNC1LI1 DCAF6 LOC124900431 ZNF570 ZNF461 PRKN LIMS2 ARCN1 ENSG00000228432 AC073508.3 METTL26 SNORD60 AL355076.2 MIR5093 ASH1L KIAA0232 MRPS18A AF106564.1 NUDT4
STRADA LOC124902769 CFAP210 AL033504.1 LOC107985532 TDRD9 ERG28 NUP210 RGCC ENSG00000272693 S100Z SENP1 ZYX NT5C ZNF675 SMTN IFT74 ELL2 DNAJC13 LOC124902108 FAM228A LRP10 LINC01858 TOB1 ENSG00000176659
FRG1CP ANAPC15 MIR6083 CLYBL CWC15 SIGLECL1 TBCB CDC20B HYAL2 AKAP1-DT CD46 UQCC4 LIMK1 DPM1 GIMAP7 ENSG00000218018 NR1D1 PI4K2A KAT7 PPIE AC004870.2 TRAV21 ENSG00000258402 AC120053.1 ENSG00000238279
NEDD8-MDP1 RFX2 SLC7A1 7SK AL392172.1 LOC105371899 CD3D RHEBL1 PPT1 ZNF830 PHACTR2 ZKSCAN3 MIR5588 AC010654.1 FEM1A TMTC3 CDKN1B INPP1 SARM1 GRB10 GIMAP4 ENSG00000268510 LRRC28 TTTY14 HM13-AS1
HIGD2B APH1A FBXO11 ATP5F1C COA8 TNFSF10 MALSU1 HSD11B1L ARHGAP40 TRERF1 IGLV3-32 ASB16-AS1 AP3B2 UBE2E2-DT ENSG00000227370 ORAI1 PEX11B NOL4L-DT GPAT4 CCDC121 RIPOR2 C1orf53 SAMTOR LIPT2 ENSG00000253483
ARIH2 CCDC77 SNURF C2CD4B PLA2G4E-AS1 LINC00276 REXO1 SLC38A10 SCMH1 NHERF1 CUTALP RRAGD AGO3 TMEM38A CDCA5 RPS6 HCFC1 LOC105370921 AC009126.1 CDK1 PITX1-AS1 TGIF1 GOLM2 PTGES3 CTU2
ENSG00000283224 QTMAN HERC1 ITGAE TAF1 CHST12 POR LRIG2 LINC00620 CNBP RIPOR1 EHBP1L1 GLB1L3 ODC1 RLIG1 DENND5A MEX3A MALAT1 BAIAP2 PSPH ALOX12B ENSG00000263963 TIMM10 AL359710.1 B4GAT1-DT
NSMCE1-DT MRPL19 SERTAD3 RNA5SP211 BLOC1S2 FZD9 NDUFS6 ENSG00000214826 EXOSC9 MYB AC093865.1 ST8SIA4 TACC3 ENSG00000235366 AC139887.1 BLOC1S5 IGHVII-26-2 ACTR6 ENSG00000261717 ENSG00000280417 NTRK2 ENSG00000271727 CNOT8 RNU6-416P ANXA11
NT5M NUCB2 DHX32 C8orf44 WWP1 CHKB-DT ORMDL1 LINC00240 TMX4 MAT2A DBF4 IFI44L ENSG00000249494 RPAP2 TBC1D19 ENSG00000232352 AC095057.2 RNU6-202P PALD1 GPRC5D-AS1 ABCA2 SLC17A7 PEX2 PEAK3 DDA1
LOC105372705 PPL NME6 HACD4 MKLN1-AS NOLC1 LOC388282 C5orf22 ENSG00000255234 FBXL5 CEP192 LOC124904917 NUMA1 ENSG00000281741 ENSG00000229596 ZBED2 CRTC1P1 TTC39DP DNAJB5-DT STAG3 AC016526.4 METTL18 ATP2B4 ITPRIP CFAP99
ENSG00000248884 TEPSIN OPLAH ENSG00000255145 RNVU1-22 RAB10 JAGN1 ARMH3 DEPDC5 AL513211.1 SLC30A6P1 CENPL AL358472.3 ARHGDIA SFXN3 C16orf95 ALMS1 AL451085.1 USP1 PDCD7 ROR1 PIERCE2 MIR100HG PRC1 OSTC
NOP2 ENSG00000280160 CD320 NUDT16L1 PCDH12 TMEM154 UBE3A SC5D ANKRD13A TSPYL4 ENSG00000241990 TTC9-DT FANCA TRMT1L LY6G6C SNORD2 NHLRC2 ZBTB12 DPP3 HCP5 KCNC4-DT RSPH1 CDH3 ENSG00000279407 NSL1
ENSG00000256500 USP51 NDUFAF7 UXT-AS1 DAG1 RNVU1-26 CR559946.1 ARIH2OS NFKBIL1 SLC35E1 ZNF17 DHRS9 ZNF569 S100A5 EZR-AS1 ABCB7 CIC RNU4ATAC18P TOX4 ENSG00000231471 TBKBP1 AC104961.1 TMEM184C MAP1B DCLRE1B
ARSG ZBED5 PGRMC1 CSTF2T ENSG00000267188 LAMTOR4 GOLGA8A CPEB2 KSR1 IKBKB GALK2 AMPD3 AL358933.1 LINC01409 GBP6 DBT NTPCR KLHL22 ENSG00000277502 AL450992.1 ENSG00000251396 TLR1 STX7 LINC01962 RSPRY1
SCIN MPP1 SLC11A2 DPP8 CNIH2 CAPRIN1 ZCCHC14 UNC93B1 TADA3 UMPS ENSG00000223473 BTN3A2 MRPL24 AC015909.3 ENSG00000253552 BTK ETFBKMT AC080013.5 MIR6080 ENSG00000259577 DYRK4 TIMM8B ADAMTS7P4 ENSG00000228043 ENSG00000272523
COG3 RECQL4 R3HDM1 DYNLRB1 EFCAB5 ENSG00000198106 JUP ZNF543 NUDT14 ZNF583 DYRK3-AS1 INTS1 GSDMB LOC100421465 ZNF789 ENSG00000267422 RHPN1-AS1 UMODL1 MGA ABCC1 GGNBP2 HMGN5 AC092279.1 ZNF414 MIR4729
GRAMD2A AC110285.6 RAB5B BICRA TSPO ANKFN1 HSPA2 SPTLC1 TCEAL8 AC025048.1 RPL37A-DT ENSG00000237499 SLC25A3 COG8 PCNX4-DT POLR2J4 OST4 BATF ELOVL1 AL512506.1 AKR1B10 TOMM5 ADGRV1 SLC35F2 TXNRD3
RBM27-POU4F3 ENSG00000258754 BSCL2 COA5 ENSG00000283332 KHNYN ENSG00000257624 COIL AL365273.1 RIPOR3 FGD5-AS1 PTP4A1 ENSG00000215158 SNORA48 RN7SKP127 SERPINB9 DPH6-DT HAPSTR1 VPS54 WEE2-AS1 CCDC74A TCEANC POC5 FER SRP72
CENPBD1P MMP25 AP001476.2 PGBD2 MIR130AHG TBCK ENSG00000269646 RANBP2 WDCP AC024909.1 RELB FFAR3 MSC-AS1 FMN1 H6PD RABEP2 STX16 GPD2 TRAPPC6A GCFC2 SCMH1-DT ENSG00000214439 NIPAL1 SP3 LINC02098
ENSG00000225880 GALNS PRKCA GPR35 ENSG00000250938 MAP3K3 LOC100419447 MYBBP1A CLN8 MDK MEF2C FTH1 SKIL CHRAC1 ALG10B WASL-DT MBIP ZNF845 CELSR3 GZMOP CLCN5 AC005537.1 DOCK4 MBD3 DDX11-AS1
COL23A1 CD101-AS1 ENSG00000249175 YOD1 CREB3L3 ENSG00000235818 SBK1 SLC9A5 SLC22A5 GALNT11 WDR26 XPA HSD17B7P2 ECD SCOC PPRC1 MIR17HG CD7 ENSG00000219532 AC099811.1 ENTR1 H2BC13 AC090922.1 ZNF630 F12
ENSG00000270719 ENSG00000281501 USP38 RAB1A DELE1 LINC00426 MIR4674 AGFG1 CMIP ZC3H12A VSIG10L AFF1 RNF220 AFTPH GPR180 ENSG00000255198 IRF3 BRWD3 G6PD SNORD58B TERC DNAH17 SLC35C1 RPL10A PMS1
ENSG00000272834 ZFHX4 ENSG00000282988 AC005920.1 FAM107B RPS27A RUMY1 AP5Z1 NKIRAS1 MIR2113HG MTCH1 PDP1 DENND4C ZEB1 CNOT10 ARMCX4 WWP2 MRPS21P5 ARHGAP23 PPP3CA TRBJ1-1 VPS37B GDAP1 RPL22L1 PRRT3-AS1
FOXP1 RNA5SP452 RPS6KA4 AC055811.1 NR2C2AP NUDT16-DT GCA PSD4 CHD9 LBX1 ENSG00000278144 GTF2A2 MYH15 MANBAL GRWD1 ARFGAP2 TRAV13-1 VPS52 DHDH FBXO15 ENSG00000256206 ENSG00000276991 BCAS3 SRRD MRPS25
CDC14A KNTC1 FAABTP NUCKS1 ENSG00000224157 ENTPD5 VMA21 VMA12 TMEM175 TRPV3 ARL16 SPPL2A ENSG00000268173 RUNDC3A RHOBTB2 SLC35F6 AC009570.1 STK35 MOB1B IL18BP ENSG00000256851 POLD4 PHKA1 POFUT4 NADK2
TLR6 LRRC37A5P PSMB5 RSAD1 USP24 CD4 JRK MICAL3 NSMCE4A FMC1-LUC7L2 PRR5-ARHGAP8 EPM2A-DT CCPG1 HNRNPA3 TRBC2 HNRNPA0 POLA1 MINCR TMEM255B KLHDC1 MIX23 PHF1 RNF146 MTHFS GTF2IP4
PELO-AS1 ZNF277 AC022182.2 AL020996.1 AGAP3 SEC23IP FAM227B GLTP SETD5 AC007950.2 STK38 SNUPN AC009133.4 SKIC8 PRMT9 MECOM ENSG00000176700 RRP7BP RNVU1-15 BIN1 ENSG00000258623 ENSG00000228323 SACS RNF31 LRP12
SLC35B2 TMC8 DNAJC11 ENSG00000278041 AGK DUSP16 GALK1 C9orf85 PTPRA RNA5SP158 TRGV7 PDE3B ENSG00000238018 CSNK1D ENSG00000282199 LGALS3BP ATF3 PLPP1 SH3GLB1 YIF1B SLC33A2 PUS3 SLC25A40 ENSG00000255254 WDR48
GTF3C4 LINC02541 IVNS1ABP MYO1A MIR3124 EFNA4 ENSG00000257497 LYPLAL1 SERINC1 SPON2 ENSG00000273217 ENY2 RASSF1 PPM1G AP001062.3 HCG25 ZC3H7B NUDT8 ENSG00000272277 ATP6V1E1 RAB11FIP3 FBXO3 POLR3D GORASP2 PIAS3
ENSG00000232378 UBL5P1 SNORD15A PHLDB3 ENSG00000269476 SCML4 APBA2 RUSC1 TMEM209 AC005696.1 ENSG00000224436 TOR1AIP2 FLT1 TRAJ41 AP1G2 NUFIP2 ENSG00000260860 SLC25A15 RNA5SP44 BLOC1S3 FLII PIK3CA-DT ARMC7 TMEM167B-DT SCRN3
H3-3B LINC02482 GADD45A SKA3 ENSG00000268790 GIT2 FAM90A1 ZNF578 AXL C9orf40 LRRC58 MRPS33 RAB3A ENSG00000259784 AC135048.3 FITM2 MRPS18C KRABD3 LOC124900339 RAC3 SMG7 FLJ13224 ACTA2 PREP ZNF662
ENSG00000271538 TM9SF4 HSPH1 SNRPA1-DT SOCS5 ENSG00000270876 DPH2 ENSG00000257921 OSCP1 LINC01852 PDCD2L RHOB C11orf71 MAK16 XTBD1 DGKA TPST2 AC026202.2 MIR320C1 RGS6 MIR583 POLL CHKB CD151 HS3ST3B1
BAIAP3 PLD3 LINC02166 CTCF AP001107.3 PRPF38A MEOX1 AC007834.1 TSPAN13 STX1B FAM32A CDON ENSG00000261637 SLC41A1 TTC14-DT SNRNP48 TET2 EVI2B SREK1 ENSG00000253133 PTPN18 NAT10 CHD8 DTNB RAD21L1
KCNA6-AS1 RPS6KA1 PCBP2 LINC01816 ENSG00000270562 LPAR2 DLK2 ATP2A3 DRG1 RB1-DT TRAV25 LINC01229 LIPH YPEL3 NDUFB2 C1QL1 NPRL2 SREBF2 SCP2 HES1 AC084125.1 AL355297.2 LARP4 RPL17P31 LINC02265
BZW2 ARFGEF2 ENSG00000281010 PPM1L PRMT2 WEE1 UNC119 SBNO2 CFAP298-TCP10L MAP3K8 PPM1K SMC1B SAMD8 ZDHHC5 HSP90AA1 AC011257.1 EMD DAP LOC127814295 MIR3170 BMP2K GFI1B FAM8A1 ZBTB6 ZNF79
ST7L CFAP68 FBXL14 ZNF285 ADAMTSL4 DOP1A AC145285.3 LRRC37A6P LINC01562 ITGB5 LINC02633 TMEM109 CDKL1 RPS10 TGFB1 AL138762.1 JSRP1 RPUSD1 ZNG1B ACY1 PAIP2 NUP62 SLC40A1 GORASP1 SUCLG1
AL157813.1 ARHGEF26 GLO1 CD82 HNRNPH2 MRPL32 NARS1 RAP1GDS1 FBXO5 MAP2K6 ENSG00000277072 NEMP1 TBC1D17 BIRC2 LINC01354 AL662844.3 MOSMO CFAP43 ZNF573 ZNF75D ZNF66 ENSG00000230525 ADAM28 CALHM2 DIAPH1
ENSG00000267340 TP53INP1 ANKRD23 ICE1 NEK1 SFMBT2 L3MBTL1 NAA25 ZNF784 PACS1 BRWD1 SPDL1 MAP2K7 SNHG12 ENSG00000235308 MED28 LINC01607 MKKS SNAPC3 NFIL3 LOC124900430 SEPTIN7-DT CEP44 KATNAL1 VAMP7
SEC23A QDPR LRFN4 PRKAR2A JADE2 EYA3 TXLNB RAET1E FAM43A SMG5 POLR2E VPS13D ENSG00000223475 FGD6 DNAJC5 SLC50A1 PDCD10 GXYLT1 AGPS PNPLA2 UAP1L1 ADAM9 FAM89A RBM12 CRYBB2
TSPEAR-AS1 NMRK1 MICOS10-DT COQ6 CD28 CIRSR TRBV27 PCSK4 TLE1-DT ENSG00000255518 ETV3 VPS11 PEX39 TFAM CRIP2 ENSG00000249741 URI1 WWTR1 ZFP62 TGFBR1 NFKB1 PCTP PCYT1B MAP7D1 RAD54B
FHIP2A CERT1 ENSG00000255104 AP3B1 JOSD1 AC244093.3 AC023389.1 ENSG00000253535 SFMBT1 GPD1L DCAF1 ZNF74 ENSG00000269763 MT1X TMEM170A STRADB KPTN ZBTB4 RIC8B FBXL3 PSG7 OMA1 LONP1 HPSE PRRC2B
ERAP1 FLOT2 CIAO2B SLC35H1 USF2 PCYOX1 CIZ1 TRIM35 ZNF85 ZBTB43 RAB3IP ENSG00000257915 NRBP1 DOCK3 COA3 SCPEP1 MIR25 METAP1D HYI LINC01300 AL360268.1 NFIC TRIT1 GFM2 ENSG00000229299
AC008280.3 ZNF230 CENATAC CST7 TLE2 SFTA2 AP001372.1 ENSG00000272192 MBNL1-AS1 ENSG00000256594 ENSG00000250654 TGDS PALB2 NUDT5 ENSG00000256361 RGP1 PMPCB ENSG00000228274 PLCB2 SYT2 NR4A2 TNFRSF10D MARK4 PIGO-AS1 ZNF672
TRA2B RNU6-2 TEF IFT46 FAM174B STX11 CCDC78 RPRD1B RTEL1 ENSG00000237609 PPP1CA PHC2 RFC1 ITGB1 AP001628.2 INTS6L HDHD5-AS1 ZBTB33 ALOX5AP PTDSS2 TMEM267 UST ENSG00000267322 C19orf47 CTBP1-DT
ENSG00000257800 CC2D1A GDF5 ENSG00000238058 VDR CD300LG OXSR1 ENSG00000255073 TIGD6 SRP9 RWDD2A RFX5 FBXO30 PTMS KLF4 ENSG00000260641 PPP2R2C ZRANB3 ENSG00000236269 ARID4B TMEM278 SYS1 ZNF550 RRAGB LRRC17
EIF4EBP2 GAR1-DT IL32 PPEF1 IPMK CAMK2G MAN1A1 ZNG1A PFKP ENSG00000249085 HSPA4 AC064801.1 ENSG00000264488 SEZ6 RFX5-AS1 LMF1 MSH5-SAPCD1 MIR3202-2 RALGPS1 TCIM ATR HMOX2 ENSG00000258826 MIR532 OSBPL3
TSSK3 MCPH1 RNA5SP505 HEXA-AS1 PDCL3 MFAP1 CTLA4 FBXO16 ACSL1 LINC01844 ZNF775 SPN PTGFR AL161937.1 ENSG00000240790 ENO1 LAIR2 FAM219A TKFC CYB5R4 NME2 TASL PRANCR ANXA2R TTC39C-AS1
PICART1 HP1BP3 ENSG00000257489 CHSY1 IL24 USP10 ENSG00000253653 POLE2 TNNT2 AC099811.5 CLDN6 LINC03009 BLK SHPK FAT4 RB1 CT75 SSTR5-AS1 ATP10A EPS8L1 FLNB AK5 UBQLN2 LAS1L RNF6
AL353708.1 TMEM250 LRWD1 HORMAD2 AC068790.6 TRMT61A ABHD6 CAPZA2 TGFB3 CNNM3 RALGPS2 JAKMIP2 SLC30A1 PHF23 MIR6512 ENSG00000225173 ARHGEF3 MYADM ENSG00000255730 ENSG00000245059 AC133552.5 MSANTD3 ABCC5 NMI ENSG00000257341
RPL36A CDH24 FUOM GSTA4 IRF8 SNRPA MYG1-AS1 TMSB4X YY1 IL12RB1 PCSK6-AS1 MAF IFIT5 FGFRL1 NSMF ZDHHC12 MFNG ENSG00000272195 ENSG00000246334 SLC30A7 AL662884.1 LINC03143 ZNF8-DT MIR4258 STAG2
AC123595.2 RPL35A NSD2 LRRC49 AC010913.1 GATM SIRT5 MIR4439 GOSR2 ENSG00000277112 COG4 ZBTB16 ENSG00000279152 RNU6-450P ENO3 GSN ZEB2 GPR176 LRRC70 TRAM1 VMP1 LRRC32 LRIF1 ZNF326 LIG1
SCAMP5 CCDC154 TMEM198B ENSG00000141858 LOC105379301 RN7SKP175 AC104564.2 ILKAP KY LINC02209 AC104187.1 DDX18P3 PPWD1 ATF7IP DDOST TAGLN ENSG00000261471 ZNF268 PTPN13 RRAS ENSG00000234688 ZNF782 RNF20 CEP83-DT OSTF1
DDX42 ATG16L2 RPL27A ENSG00000279491 MT-CO3 ACVR1 ATAD2 STPG4 ENSG00000255463 LINC01555 BYSL STX8 RPE ATP5MG NTN4 NDOR1 CENPU FRAT2 CAPN1-AS1 PCCA LINC01684 CCNJL ENSG00000150526 ENSG00000277188 CPSF3
PWWP2A TFE3 ENSG00000271849 NFIA PDE8A MTF2 AC083880.1 LINC03234 SLC43A1 AC079949.2 SCYL2 ABHD10 LRRN1 INO80D HLA-B TTLL4 ENSG00000281348 ENSG00000256966 ZNF225-AS1 ENSG00000267980 IZUMO4 NOL4L WFS1 ENSG00000256982 FMO9P
UBN1 VEGFA MNS1 EIF2D LNCOC1 PFN4 PRELID3A PUDP SNX19 TSR2 CDKAL1 LOC100130612 RN7SKP11 ENSG00000279641 UBE2O TRIM61 TRAT1 AC022364.1 LOC100507250 HSD17B14 TP53INP2 RNU6-1149P CCDC88B SLC38A6 NEIL3
CASP8 POLR2I ACAT1 RNU6-92P LINC01433 AL392046.1 ARHGEF18 TRMT13 ENSG00000197943 ABCA3 CIB1 NHLRC4 RCN1 RACK1 BAIAP2L1 RTRAF C1orf74 SAR1B TRIM37 EXTL3 PDP2 TADA2B ODF2 RNF213 EFCAB14
MOV10 AC130343.2 BCL10 RBM23 EGR4 LOC283683 PPP1R10 EBLN3P SCARNA16 DHPS MOSPD2 KBTBD3 RHNO1 ATG14 ZNF568 CCDC91 MORF4L2 ENSG00000255443 ENSG00000273674 THBS3-AS1 RNU2-2 STXBP4 NANOS3 SLC6A6 RASSF3
EFCAB13 SRC ENSG00000260018 AC126763.1 VCP CEBPZOS AL078605.1 AC010504.1 RXRB ITM2B AC003102.1 ELAC2 PDCD6 KLF10 BAG1 GREM2 ABHD8 ZNF252P-AS1 H2AC11 INCENP FOXM1 ABI3 LOC101928295 TMEM184B PPIB
SLC25A51 DBNDD1 GCSH KDM1A TP53BP1 AC137590.2 C11orf91 REEP4 ENSG00000246263 LRRC61 CD99P1 ZNF736 SEC24C PITPNM2 MIR320A ERFL PBX4 DCUN1D2 FBXO34 ENSG00000244743 ABCB10 WDR6 CCR2 ZNF33B FAM153CP
KCTD5 ENSG00000245322 UBALD2 CHRNE PER2 FAM107A AC010319.3 FANCB ENSG00000272459 ENSG00000217643 POGLUT2 RAMAC TXN2 AFDN ZCCHC9 ENSG00000224467 RNF152 CSAG2 LINC00662 SNRK PON2 MEF2C-AS1 ENSG00000271361 SKP2 RN7SL521P
SHMT2 RNF34 MYRF-AS1 ARPC5L SCFD2 SNHG21 KCNH4 HOXD1 ENSG00000261423 PYROXD2 APIP DEPDC4 MIR6851 FBXW7 ANKHD1-EIF4EBP3 AC040904.1 AL450322.1 TANGO6 FBXL19-AS1 TTC39C RHCE STK16 SIPA1L1 MTG1 TRAPPC5
CASP9 SMARCA5 YES1 ARMCX1 MRPS31 R3HDM2 LOC100128059 TRIM73 MIS18BP1 CYSRT1 B4GALT4 ALAS1 LINC01504 BORCS8 DOP1B PTS BUD13 METTL25 RNF44 S100A2 PANK2 SMDT1 RFESD ASB8 NPHP1
NSMCE2 EMB EXD3 MARCHF3 FAAP20 TUBGCP5 FAM86KP EDDM13 H2AX CMC1 MIR6812 SMIM10L2B PFKFB3 KCNAB2 ENSG00000267418 RRBP1 PLEKHG5 BRK1 EIF2S3 CUX1 IFI27L2 ENSG00000256377 TSPAN14 DBI GINS1
MTLN Z98884.1 DRC3 TMEM219 ENSG00000228782 LRP8 ALDH7A1 SLC16A5 ENSG00000236021 KPNA5 MIR6752 WAC RNU6-268P ENSG00000271600 ENSG00000224786 TMEM150B ENSG00000279103 ZNF354C CCDC82 MACROD1 LGALS1 DBIL5P CASP4LP AL732292.2 NUP85
SFXN4 CLPTM1 LRIG3-DT MAGI1 ZNF92 RNPEP ENSG00000223478 H2BC6 AC069234.1 ZBTB40 ASB16 CPNE2 ZFAND3-DT PRUNE1 ATP5MK DISP3 ENSG00000260213 LOC105370600 ENSG00000272741 PUS1 CNEP1R1 CTPS2 Z99572.1 ZNF439 ABHD14A-ACY1
RSRC2 EIF5 IFITM1 SPAG8 ZNF816-ZNF321P BMS1P1 AC079031.1 GRHL3 HSPBP1 ABCD1 KIF18A UBE2D1 TRUB1 ZNF33A BRD1 LMO7-AS1 ZNF440 AC009309.1 ZNF852 EIF3A LCMT1-AS1 ZNF37BP AKR7A2 UBE3C SULT1A1
HIPK1-AS1 MXI1 ATP5F1D NDUFA13 ADSL DDB2 PPP1CB DLGAP1-AS6 ELMOD1 LMAN2 ENSG00000274259 TXNDC17 ANKDD1A PREPL MAP4K4 ENSG00000227262 MST1L AC022778.1 SYCE3 TBILA CTSZ CCDC62 TLNRD1 ARHGAP1 DMAC2L
SLC12A9-AS1 TRIP6 IL18R1 TIPARP APAF1 RERE BUD31 ZNF337 ENSG00000225851 ENSG00000257065 CDK2AP1 HCCS ENSG00000261553 LINC01214 DYNC1LI2-DT RIDA ANKRD36C CD99L2 NIPA1 TOMM20 ENSG00000230021 ENSG00000259404 KANSL3 ALAD RBL2
GPR157 TEDC2 COPB2-DT FLI1 SLC1A4 ENSG00000224711 RBM3 AC021739.2 PRKAB2 DEPP1 PAIP1 SPAST HLA-F-AS1 COMMD5 ENSG00000282996 PARP16 CA11 C5orf24 ARRDC1 NEURL2 RNA5SP119 DACT1 PCIF1 AC068385.1 INTS12
ZNF688 CBX1 MT-ND4L DUSP23 BCAT1 HTR5A ZNF180 UVRAG ENSG00000152926 PAK2 SSR3 NKD1 LUCAT1 ENSG00000219993 TMEM184A HRNR IQCE IFNG ANXA2R-AS1 PPM1K-DT SLX9 SYNM PDCD1LG2 ZFC3H1 HMGB3P22
THOC6 ZNF3 ENSG00000275515 ENSG00000259319 TRAK1 DDX52 METTL2A NBAS THUMPD2 VAV1 SMPD4 ENSG00000226200 DEAF1 LENG8-AS1 NUBP2 FANCD2P2 PTPN12 ROCK1P1 RRS1-DT LRRN3 EEF2KMT MLLT10 ENSG00000273537 COLEC11 TFAP2E-AS1
USP38-DT GPR171 LINC02733 TRAJ30 MIR378D2HG FOXS1 PAFAH1B1 ATP5PF KLHL25 AP2S1 LOC100419318 YWHAE ABHD1 FSD1L GVQW3 NKIRAS2 CERS1 SLC27A3 PCSK7 POP7 TRAV16 PGM5P3-AS1 EME2 RASGRP3 BIRC5
LOC105372321 LYPLA2 AC087164.1 URGCP AL357078.1 H3C13 CENPO UBE2L3 ENSG00000279300 APH1B MST1 ERN1 NECAP2 RPL36 EFCAB6-DT TTC19 GRIK1-AS3 ACSBG1 SERGEF MRPS11 AC008734.2 BBS7-DT SH2D2A SLC35A4 ZNF324
POT1 SLTM GAB2 CNIH3 CTNS SCAT1 CCDC117 NDUFS8 ABR SMIM5 NTMT1 ZNF266 AL136368.1 TBCC PACRG-AS3 YEATS4 GUSBP11 ENSG00000254286 MIR4493 AMOT AC098934.4 LINC02684 MYH10 TRIM34 COL18A1
IFT74-AS1 TMEM201 ZSCAN5A ASIC1 RNU6-781P CRACDL COMMD2 SNORD45C NUP54 VSIR SLC1A3-AS1 AP001062.2 TUBAP10 VKORC1 ENSG00000254779 NPM3 ENSG00000186854 E2F8 ENSG00000224505 CBX3P2 TRBV7-4 FHAD1 AC008667.3 ESYT1 BOLA3
AL136307.1 ENSG00000279923 LIG4 HYCC2 TTN MZT2B LMNTD2 RPF2 TRIM16 SLC25A4 ENSG00000239332 AP4M1 DNAJA2-DT ENSG00000278842 ABCA13 GLIPR1 GARNL3 ZNF821 LINC02863 TRAJ34 RMND5A MARCHF9 ENSG00000239969 ENSG00000213204 ZNF835
FTX TERF2 ENSG00000272853 AC009093.2 PPP5C UBE2G2 AL022067.1 MZB1 AHCY TMEM132B CLPTM1L MGST2 RUFY1 COQ5 METRNL ATXN7 BCKDHB TMSB10 AC115618.1 AC011474.3 ENSG00000259685 DOCK2 WDR83 ENSG00000229291 AL391069.3
